Organism: Sus scrofa
Source: Gene Ontology annotations
Aspect: molecular function
Evidence codes: IEA electronic annotation

Genes annotated directly (1):
- SLC25A44 (solute carrier family 25 member 44): enables, IEA

Further genes annotated to more specific terms (6):
- SLC38A9 (solute carrier family 38 member 9)
- SLC43A1 (solute carrier family 43 member 1)
- SLC6A14 (solute carrier family 6 member 14)
- SLC6A15 (solute carrier family 6 member 15)
- SLC7A4 (solute carrier family 7 member 4)
- SLC7A8 (solute carrier family 7 member 8)

GO term: branched-chain amino acid transmembrane transporter activity
Enables the transfer of branched-chain amino acids from one side of a membrane to the other. Branched-chain amino acids are amino acids with a branched carbon skeleton without rings.
Identifier: GO:0015658
Synonyms: branched-chain aliphatic amino acid transmembrane transporter activity; branched-chain aliphatic amino acid transporter activity
Parent terms: is a carboxylic acid transmembrane transporter activity
Child terms with annotated genes: L-valine transmembrane transporter activity (1); L-isoleucine transmembrane transporter activity (1); L-leucine transmembrane transporter activity (4); branched-chain amino acid:sodium symporter activity (2)
